PMC4726337-srep19705-s2.xls-down M IL-4 Vs M --Unnamed 16
Homo sapiens, Enrichr library Rummagene signatures

Study: PMC4726337
Set type: gene sets mined from supplementary tables of open-access papers
Resource: https://rummagene.com/

Labelled down (524):
FBXL19, RNF103-CHMP3, MPC1, SAPCD2, MKLN1, MTHFS, MIS18A, TMCO1, CCM2, NREP, CYSTM1, PAPLN, CALCOCO1, MDM2, GAS7, TVP23B, FAM149B1, UVSSA, STRBP, CRYM, TRIM13, ADM, ATP5MG, PCBP3, SAT1,
RHOA, ANO6, DHRS4, MTERF1, CDRT4, DEDD2, SLC16A7, CPA5, HMBOX1, CFAP58, ATP5F1EP2, FABP9, SLC16A1, VEZT, MTRFR, HSD17B10, IGFBP7, DIAPH2, FCRL5, ZNF213, UBE4A, DMAC2, SDCBP2, MYO18A, ATG10,
MMP25, TMOD1, PCSK6, RBM38, XPC, EBF1, SLC12A2, TMED4, SPATA17, KLC1, VAMP7, SPPL2A, NFATC3, TCL1A, CALHM6, SLC25A27, TAPT1, APBA1, FKBP1C, HTR2B, RBM18, KIF5C, CRTAC1, MEF2C, ASH1L,
ZNF385A, FN3KRP, TGM4, AQP2, FMR1, IQCK, P2RX7, STEAP1B, AK8, BRD7, ME3, LDLRAD3, PHKA2, SMCHD1, SELENOW, SH2D5, OPA1, CAPZB, CRLF3, ULBP2, HAS2, PPP1R21, MAPRE2, TAB2, FCGR1BP,
AQP5, RNPEP, NR2F2, CACNA1C, PDK1, ANKRD16, KRTAP5-10, NECTIN1, TMEM204, PHACTR2, H2BC18, YWHAZ, PPM1H, TBC1D14, AHI1, TRIM36, CHIT1, ARHGAP15, MRRF, LRP2BP, SRGAP3, DHRS4L1, FILIP1L, ZNF582, NUP50,
MEIS1, FOXG1, ZCCHC12, RBM47, TM4SF19, G6PC3, TMA7, KCNMB1, ZBED5, CLASP1, RHOU, DIAPH3, FCRL3, RNASE11, RNF144A, PANK2, CTC1, TMPO, MYH11, LSAMP, JPH2, CDKN2B, PRELID3B, ABHD11, PPM1E,
PSMD1, HOXA3, STK4, ITGA5, CYRIB, TASOR, FAM222A, ACAP2, PTPRG, TRMT2B, STX18, RAB40A, EMP2, EFCAB3, SGCA, EEF1E1, ABHD16A, GLYCTK, FKBP1A, RNASE12, NEU4, ITGAE, NETO1, SLC22A5, GPR84,
TENM4, ADGRV1, ERICH1, SMC5, HAND2, GRID1, HDAC2, HTR2A, RPA3, JMJD1C, DLST, FAM193A, CRHR1, FAM20C, ZCCHC18, G3BP1, CDH13, CBR3, GUCY2C, NRG3, HTT, GMDS, LHFPL3, SACK1A, NUDT5,
PELP1, CSNK1E, ARHGEF4, NDRG2, ATL3, MRPL44, TAS2R41, CD24, MYCBP2, PYGL, NRG2, NR2C2, MLX, CAPN7, SVIL, RNF103, TVP23C, CFAP44, SHISA4, DHCR24, PRKAB1, PDE5A, GOLGA7B, LRP8, PLCE1,
PIEZO2, NCAM1, IRAG2, SSH2, TTN, RAET1E, KRTAP5-2, ERMAP, TMEM132D, ADGRL1, BLOC1S5, RSBN1L, ULBP1, RAB40B, TRAPPC9, CDK5RAP3, TMEM117, BMP7, CACNA2D1, PDE7B, CDKN2A, CYP19A1, BUD23, TANC2, CHMP3,
FAR1, ACOT6, STAG1, RETREG1, DYM, CDH12, USP27X, CCDC33, AHNAK, GLG1, GPC5, PRDM2, PRR29, ABCA1, SEC61A2, RASSF8, SLC35G2, MOB2, SPECC1, L3MBTL4, TP73, PSMA3, TIPE3, IWS1, SCIN,
TMEM260, RAB40AL, TRAPPC3L, ARHGEF5, KIZ, ATP5F1E, GLRX5, ADH1C, EPS15, RHBDD3, TRPM5, LRIG1, OAZ3, GOPC, POU2AF1, NCAPD2, FAM86B2, CACNA1H, NT5C3B, KCNRG, TGFBR3L, SETD1B, AFAP1, ULBP3, CHMP1A,
HAPSTR1, LDB1, LMF1, RMDN2, DYRK3, TPD52L2, SBF2, CSRP2, OLFML1, RAB37, SSBP1, RABL2A, AFDN, LMCD1, EPN3, NPHP3, ITGA1, TSPOAP1, GABPB1, TMEM233, LIPI, PANK1, MBNL3, PAK1, ACTG1,
ATOSA, CCDC66, NOP14, CFAP61, LRRC58, ITPRIP, ITGB2, BET1L, SUPT4H1, DLEU7, TRAM2, PRKCQ, IFT140, CCNT2, APLP2, KCNC4, MAGI2, RNASEH2B, CBFA2T3, DHRS4L2, ATXN1L, HOXD1, ADAMTS9, TMC5, SNTG2,
PRKCZ, FABP4, SLC25A26, PRRC2B, DSEL, PDPR, ACSBG2, ITGA4, SERTAD2, ATP5MGL, KRTAP5-7, CHI3L1, TRPC7, PCBP1, DIO3, STX8, SLC25A53, INO80, RNF43, FAM86B1, WIPF1, NAGPA, MYO1D, KIF26B, GNAS,
ST3GAL3, AGBL1, LRP11, STPG2, SLC41A3, TMA7B, TRIM37, TRAF3IP2, CATIP, EPHA1, MYLK, SLC3A2, PMP2, EEF2KMT, TUBGCP2, BABAM2, EYA2, ARL2BP, DNM3, TMEM243, RABL2B, CUL4A, GDAP1, GOLM2, LGR4,
CCAR2, LINC02210-CRHR1, ADH1A, YIPF4, WT1, KLF7, SPNS2, TMEM9B, DIS3L2, RAP2C, SNCAIP, RAET1G, AMFR, NCKAP1L, GTSF1, AAMDC, DLG2, UHRF2, SLC25A43, BACH1, ASB15, CCDC13, BDNF, PKIA, SPINDOC,
BRCA1, POLD4, CCDC178, XKR6, CLK1, ATF2, RAB11FIP2, ZNF521, CCDC18, SMARCAD1, TMEM209, PTPN3, UTY, STEAP1, PAX8, GRPEL2, PRKAG2, CCDC60, CTTNBP2, ADH1B, DCTN1, DHDDS, ACTA2, WASF2, KLHDC9,
RASA2, CEP250, SLC45A4, DNAJC9, BARX1, NPSR1, SEPTIN7, PDGFA, LRRC75A, NEK6, ITSN2, CARD14, SEMA6D, VSTM2B, TEX9, ZNF821, RBM5, SCGB1A1, ARHGAP22, GORAB, DLX6, CDK14, GREB1L, ANK1, PXN,
KCNIP1, TTC28, SCARF1, AKAP6, DYNLT2B, DESI1, COLEC12, RAET1L, NHS, QDPR, CHST2, ITGA2, ITGA9, TVP23C-CDRT4, SMARCAL1, HOXA2, KLF6, IQGAP2, SNX29, ADAM9, NABP1, SH3RF3, CSMD2, DMTF1, TMEM222,
PAQR5, PTPRN2, FCGR1A, SIK3, TAS2R60, FAM219B, CERKL, VPS53, FAF1, SEMA6A, TET2, LTBP2, RAB2B, OXA1L, SNAP25, ZC3HC1, CMSS1, SNX29P2, TPTEP2-CSNK1E, PSMC3IP, TUBA1C, SLC2A1, NAXD, GFOD2
